breast ductal carcinoma
Drosophila melanogaster, Alliance of Genome Resources disease annotations

A breast carcinoma that derives from the lining of milk ducts.

Identifier: DOID:3007
Synonyms: BREAST DUCTAL ADENOCARCINOMA; ductal breast carcinoma; duct carcinoma
Parent terms: is a breast carcinoma; is a Ductal Carcinoma
Child terms with annotated genes: invasive ductal carcinoma (33)
Evidence codes: IEA electronic annotation

Associated genes (12):
- Bsg (Basigin): marker via orthology, IEA based on BSG (Hsa)
- CG32536 (uncharacterized protein): marker via orthology, IEA based on EBAG9 (Hsa)
- Diap1 (Death-associated inhibitor of apoptosis 1): marker via orthology, IEA based on XIAP (Hsa)
- Diap2 (Death-associated inhibitor of apoptosis 2): marker via orthology, IEA based on XIAP (Hsa)
- Oatp33Ea (Organic anion transporting polypeptide 33Ea): marker via orthology, IEA based on SLCO1B3 (Hsa)
- Oatp58Da (Organic anion transporting polypeptide 58Da): marker via orthology, IEA based on SLCO1B3 (Hsa)
- Oatp58Db (Organic anion transporting polypeptide 58Db): marker via orthology, IEA based on SLCO1B3 (Hsa)
- Oatp58Dc (Organic anion transporting polypeptide 58Dc): marker via orthology, IEA based on SLCO1B3 (Hsa)
- p130CAS (p130CAS): implicated via orthology, IEA based on BCAR1 (Hsa)
- p53 (p53): marker via orthology, IEA based on TP73 (Hsa)
- rictor (rapamycin-insensitive companion of Tor): implicated via orthology, IEA based on RICTOR (Hsa)
- SAK (Sak kinase): marker via orthology, IEA based on PLK4 (Hsa)

Further genes annotated to more specific terms (32):
Akt, Antp, aPKC, arm, Arpc2, aurA, BI-1, Brms1, CG10226, CG1620, Crk, croc, CycD, dco, dlg1, E(z), hyd, Mdr49, Mdr50, Mdr65, Meltrin, Mkk4, PCNA, PCNA2, Pvr,
rad50, run, RunxA, RunxB, shf, sima, XRCC1
